GO term: phosphatidylinositol-3,5-bisphosphate 5-phosphatase activity
Species: Drosophila melanogaster
Database: Gene Ontology annotations
Description: Catalysis of the reaction: a 1,2-diacyl-sn-glycero-3-phospho-(1D-myo-inositol-3,5-bisphosphate) + H2O = a 1,2-diacyl-sn-glycero-3-phospho-(1D-myo-inositol-3-phosphate) + phosphate.
Identifier: GO:0043813
Synonyms: phosphatidylinositol 3,5-bisphosphate 5-phosphatase activity
Parent terms: is a phosphatidylinositol phosphate 5-phosphatase activity; is a phosphatidylinositol-3,5-bisphosphate phosphatase activity
Aspect: molecular function
Evidence codes: IBA biological aspect of ancestor; IEA electronic annotation

Genes annotated directly (1):
- FIG4 (FIG4 phosphoinositide 5-phosphatase): enables, IEA; IBA
